pyrimidine nucleoside transmembrane transporter activity
Bos taurus, Gene Ontology annotations

Enables the transfer of a pyrimidine nucleoside, a pyrimidine base covalently bonded to a ribose or deoxyribose sugar from one side of a membrane to the other.

Identifier: GO:0015214
Parent terms: is a nucleoside transmembrane transporter activity
Child terms with annotated genes: cytidine transmembrane transporter activity (3); uridine transmembrane transporter activity (5)
Aspect: molecular function
Evidence codes: IEA electronic annotation

Genes annotated directly (2):
- SLC22A2 (solute carrier family 22 member 2): enables, IEA
- SLC22A1 (solute carrier family 22 member 1): enables, IEA

Further genes annotated to more specific terms (5):
- SLC28A2 (solute carrier family 28 member 2)
- SLC29A1 (solute carrier family 29 member 1)
- SLC29A2 (solute carrier family 29 member 2)
- SLC29A3 (solute carrier family 29 member 3)
- SLC28A3 (solute carrier family 28 member 3)
